regulation of neuron apoptotic process (GO:0043523)
Caenorhabditis elegans, WormEnrichr library GO Biological Process GeneRIF

Set type: genes linked to the term through PubMed papers that mention both

Genes (17):
ced-3, ced-7, ced-9, ceh-30, ceh-34, daf-28, djr-1.1, efl-3, egl-1, eya-1, lin-39, nhr-69, nrf-5, pdr-1, sptf-3, unc-3, unc-37
